negative regulation of synaptic transmission, cholinergic
Bos taurus, Gene Ontology annotations

Any process that stops, prevents, or reduces the frequency, rate or extent of cholinergic synaptic transmission, the process of communication from a neuron to another neuron across a synapse using the neurotransmitter acetylcholine.

Identifier: GO:0032223
Synonyms: down regulation of synaptic transmission, cholinergic; down-regulation of synaptic transmission, cholinergic; downregulation of synaptic transmission, cholinergic
Parent terms: is a regulation of synaptic transmission, cholinergic; is a negative regulation of synaptic transmission
Regulates: negatively regulates synaptic transmission, cholinergic
Aspect: biological process
Evidence codes: IEA electronic annotation

Genes annotated directly (1):
- COLQ (collagen like tail subunit of asymmetric acetylcholinesterase): involved in, IEA
